L-glutamate transmembrane transport (GO:0015813)
Homo sapiens, miEAA, GO Annotations indirect mature

microRNAs (300):
hsa-miR-148b-3p, hsa-miR-6879-5p, hsa-miR-5683, hsa-miR-6837-5p, hsa-miR-567, hsa-miR-211-5p, hsa-miR-887-5p, hsa-miR-3941, hsa-miR-548t-5p, hsa-miR-500a-5p, hsa-miR-1237-3p, hsa-miR-663a, hsa-miR-4660, hsa-miR-1255a, hsa-miR-129-2-3p, hsa-miR-7106-5p, hsa-miR-6780a-5p, hsa-miR-3924, hsa-miR-486-3p, hsa-miR-3177-5p, hsa-miR-1-5p, hsa-miR-510-3p, hsa-miR-128-3p, hsa-miR-4640-3p, hsa-miR-647,
hsa-miR-3689c, hsa-miR-4659b-3p, hsa-miR-4777-3p, hsa-miR-373-3p, hsa-miR-587, hsa-miR-4432, hsa-miR-6840-3p, hsa-miR-4722-3p, hsa-miR-6776-3p, hsa-miR-6778-3p, hsa-let-7f-5p, hsa-miR-1909-3p, hsa-miR-4689, hsa-miR-545-3p, hsa-miR-383-3p, hsa-miR-484, hsa-miR-27a-3p, hsa-miR-4763-3p, hsa-miR-613, hsa-miR-4659a-3p, hsa-miR-6883-5p, hsa-miR-5589-3p, hsa-miR-5571-5p, hsa-miR-5580-3p, hsa-miR-7977,
hsa-miR-497-3p, hsa-miR-25-3p, hsa-miR-181a-5p, hsa-miR-6779-3p, hsa-miR-1324, hsa-let-7c-5p, hsa-miR-3138, hsa-miR-5089-5p, hsa-miR-92a-3p, hsa-miR-615-3p, hsa-miR-142-3p, hsa-miR-190a-3p, hsa-miR-767-5p, hsa-miR-6747-3p, hsa-miR-6501-3p, hsa-miR-6736-3p, hsa-miR-302e, hsa-miR-106b-5p, hsa-miR-122-5p, hsa-miR-4469, hsa-miR-302a-3p, hsa-miR-450a-1-3p, hsa-miR-520b-3p, hsa-miR-603, hsa-miR-3689a-3p,
hsa-miR-4801, hsa-miR-320c, hsa-miR-4429, hsa-miR-367-5p, hsa-miR-6779-5p, hsa-let-7b-5p, hsa-miR-100-5p, hsa-miR-505-3p, hsa-miR-7113-3p, hsa-miR-424-5p, hsa-miR-6868-3p, hsa-miR-1224-5p, hsa-miR-4789-5p, hsa-miR-4436b-3p, hsa-miR-302b-3p, hsa-miR-1281, hsa-miR-6727-3p, hsa-miR-548p, hsa-miR-3613-3p, hsa-miR-320a-3p, hsa-miR-6504-3p, hsa-miR-92b-3p, hsa-miR-574-5p, hsa-miR-512-3p, hsa-miR-32-5p,
hsa-miR-1248, hsa-miR-3064-5p, hsa-miR-4287, hsa-miR-5589-5p, hsa-miR-6791-3p, hsa-miR-526b-3p, hsa-miR-4800-5p, hsa-miR-31-3p, hsa-miR-6788-5p, hsa-miR-1284, hsa-miR-4260, hsa-miR-665, hsa-miR-30c-2-3p, hsa-miR-216a-3p, hsa-miR-3922-3p, hsa-miR-619-5p, hsa-miR-302d-3p, hsa-miR-6735-5p, hsa-miR-8087, hsa-miR-302c-3p, hsa-miR-204-5p, hsa-miR-6785-5p, hsa-miR-5011-5p, hsa-miR-4538, hsa-miR-145-5p,
hsa-miR-215-5p, hsa-miR-320d, hsa-miR-1227-5p, hsa-miR-122b-5p, hsa-miR-6867-5p, hsa-miR-98-5p, hsa-miR-4650-5p, hsa-miR-3913-3p, hsa-miR-24-3p, hsa-miR-30a-5p, hsa-miR-19a-3p, hsa-miR-149-3p, hsa-miR-31-5p, hsa-miR-6504-5p, hsa-miR-297, hsa-miR-124-3p, hsa-miR-499a-5p, hsa-miR-6512-3p, hsa-miR-520h, hsa-miR-489-3p, hsa-miR-6720-5p, hsa-miR-4728-5p, hsa-miR-100-3p, hsa-miR-1279, hsa-miR-106a-5p,
hsa-miR-4786-5p, hsa-miR-20b-5p, hsa-miR-448, hsa-miR-4743-5p, hsa-miR-340-5p, hsa-miR-1972, hsa-miR-548as-3p, hsa-miR-4713-5p, hsa-miR-410-3p, hsa-miR-15b-5p, hsa-miR-6832-3p, hsa-miR-6744-5p, hsa-miR-6721-5p, hsa-miR-520a-3p, hsa-miR-4514, hsa-miR-200c-3p, hsa-miR-4284, hsa-miR-4685-3p, hsa-miR-7974, hsa-miR-564, hsa-miR-3122, hsa-miR-6085, hsa-miR-4279, hsa-miR-5010-3p, hsa-miR-4789-3p,
hsa-miR-1976, hsa-miR-372-3p, hsa-miR-30c-5p, hsa-miR-1267, hsa-miR-223-5p, hsa-miR-605-5p, hsa-miR-4453, hsa-miR-150-5p, hsa-miR-505-5p, hsa-miR-1255b-5p, hsa-miR-4685-5p, hsa-miR-6506-5p, hsa-miR-30c-1-3p, hsa-miR-6799-5p, hsa-miR-329-3p, hsa-miR-503-5p, hsa-miR-8485, hsa-miR-6867-3p, hsa-miR-30b-3p, hsa-miR-3913-5p, hsa-miR-4524b-5p, hsa-miR-520g-3p, hsa-miR-3681-3p, hsa-miR-5006-5p, hsa-miR-3190-5p,
hsa-miR-1277-5p, hsa-miR-129-1-3p, hsa-miR-1-3p, hsa-miR-15a-3p, hsa-miR-629-3p, hsa-miR-652-5p, hsa-miR-3176, hsa-miR-221-5p, hsa-miR-7843-5p, hsa-miR-6838-5p, hsa-miR-4643, hsa-miR-4726-3p, hsa-miR-520c-3p, hsa-miR-646, hsa-miR-548az-5p, hsa-miR-3163, hsa-miR-4731-3p, hsa-miR-6829-3p, hsa-miR-6722-3p, hsa-miR-15a-5p, hsa-miR-6513-5p, hsa-miR-6826-5p, hsa-miR-4282, hsa-miR-140-3p, hsa-miR-9-3p,
hsa-miR-758-3p, hsa-miR-494-3p, hsa-miR-367-3p, hsa-miR-493-5p, hsa-miR-511-3p, hsa-miR-203b-3p, hsa-miR-10a-5p, hsa-miR-595, hsa-miR-1273h-5p, hsa-miR-30e-3p, hsa-miR-5586-5p, hsa-miR-4731-5p, hsa-miR-218-5p, hsa-miR-20a-5p, hsa-miR-186-5p, hsa-miR-1207-5p, hsa-miR-186-3p, hsa-miR-335-5p, hsa-miR-501-5p, hsa-miR-6858-5p, hsa-miR-500a-3p, hsa-miR-96-3p, hsa-miR-6835-3p, hsa-miR-548e-5p, hsa-miR-1908-5p,
hsa-miR-155-5p, hsa-miR-6874-5p, hsa-miR-6875-3p, hsa-miR-1910-5p, hsa-miR-4489, hsa-miR-3619-3p, hsa-miR-363-3p, hsa-miR-520d-3p, hsa-miR-519d-3p, hsa-miR-4687-5p, hsa-miR-8073, hsa-miR-520e-3p, hsa-miR-4632-5p, hsa-miR-3928-3p, hsa-miR-497-5p, hsa-miR-93-5p, hsa-miR-30a-3p, hsa-miR-455-3p, hsa-miR-4641, hsa-miR-6849-3p, hsa-miR-192-5p, hsa-miR-16-5p, hsa-miR-195-5p, hsa-miR-3915, hsa-miR-17-5p,
hsa-miR-498-5p, hsa-miR-6813-5p, hsa-miR-124-5p, hsa-miR-4524a-5p, hsa-miR-6762-3p, hsa-miR-1915-3p, hsa-miR-2113, hsa-miR-320b, hsa-miR-4255, hsa-miR-362-3p, hsa-miR-604, hsa-miR-7114-5p, hsa-miR-96-5p, hsa-miR-26b-5p, hsa-miR-3689b-3p, hsa-miR-206, hsa-miR-4793-5p, hsa-miR-30d-3p, hsa-miR-5193, hsa-miR-766-3p, hsa-miR-4776-5p, hsa-miR-6787-5p, hsa-miR-1247-3p, hsa-miR-19b-3p, hsa-miR-6764-5p
